Gene set: Human papillomavirus 17 early protein (gene: E1)
Species: Homo sapiens
Database: Enrichr library Virus-Host PPI P-HIPSTer 2020
Set type: human proteins that interact, or are predicted to interact, with a virus or viral protein
Resource: http://phipster.org/

Genes (73):
- ABTB3 (ankyrin repeat and BTB domain containing 3)
- APP (amyloid beta precursor protein)
- ATM (ATM serine/threonine kinase)
- BRCA1 (BRCA1 DNA repair associated)
- CDK1 (cyclin dependent kinase 1)
- CDK2 (cyclin dependent kinase 2)
- CDK5 (cyclin dependent kinase 5)
- CDK9 (cyclin dependent kinase 9)
- CENPA (centromere protein A)
- CSNK2A1 (casein kinase 2 alpha 1)
- CTNNB1 (catenin beta 1)
- DAXX (death domain associated protein)
- DHX9 (DExH-box helicase 9)
- EGFR (epidermal growth factor receptor)
- ELAVL1 (ELAV like RNA binding protein 1)
- ESR1 (estrogen receptor 1)
- FGG (fibrinogen gamma chain)
- GRB2 (growth factor receptor bound protein 2)
- H2AC1 (H2A clustered histone 1)
- H2AC11 (H2A clustered histone 11)
- H2AC12 (H2A clustered histone 12)
- H2AC14 (H2A clustered histone 14)
- H2AC18 (H2A clustered histone 18)
- H2AC20 (H2A clustered histone 20)
- H2AC25 (H2A clustered histone 25)
- H2AC4 (H2A clustered histone 4)
- H2AC6 (H2A clustered histone 6)
- H2AC7 (H2A clustered histone 7)
- H2AJ (H2A.J histone)
- H2AX (H2A.X variant histone)
- H2AZ1 (H2A.Z variant histone 1)
- H2AZ2 (H2A.Z variant histone 2)
- H2BC12 (H2B clustered histone 12)
- H2BC12L (H2B clustered histone 12 like)
- H2BC13 (H2B clustered histone 13)
- H2BC15 (H2B clustered histone 15)
- H2BC18 (H2B clustered histone 18)
- H2BC4 (H2B clustered histone 4)
- H2BC5 (H2B clustered histone 5)
- H2BC9 (H2B clustered histone 9)
- H3-3A (H3.3 histone A)
- H3-4 (H3.4 histone, cluster member)
- H3-5 (H3.5 histone)
- H3C1 (H3 clustered histone 1)
- H4C1 (H4 clustered histone 1)
- HGS (hepatocyte growth factor-regulated tyrosine kinase substrate)
- HSPA4 (heat shock protein family A (Hsp70) member 4)
- LYN (LYN proto-oncogene, Src family tyrosine kinase)
- MACROH2A1 (macroH2A.1 histone)
- MACROH2A2 (macroH2A.2 histone)
- MAPK3 (mitogen-activated protein kinase 3)
- MDM2 (MDM2 proto-oncogene)
- NPM1 (nucleophosmin 1)
- PRKAA1 (protein kinase AMP-activated catalytic subunit alpha 1)
- RPL13 (ribosomal protein L13)
- SFN (stratifin)
- SIRT1 (sirtuin 1)
- SMAD3 (SMAD family member 3)
- SRC (SRC proto-oncogene, non-receptor tyrosine kinase)
- STAT1 (signal transducer and activator of transcription 1)
- STAT3 (signal transducer and activator of transcription 3)
- TAF6 (TATA-box binding protein associated factor 6)
- TAP2 (transporter 2, ATP binding cassette subfamily B member)
- TERF2 (telomeric repeat binding factor 2)
- TFDP1 (transcription factor Dp-1)
- TK1 (thymidine kinase 1)
- VCP (valosin containing protein)
- YWHAB (tyrosine 3-monooxygenase/tryptophan 5-monooxygenase activation protein beta)
- YWHAE (tyrosine 3-monooxygenase/tryptophan 5-monooxygenase activation protein epsilon)
- YWHAG (tyrosine 3-monooxygenase/tryptophan 5-monooxygenase activation protein gamma)
- YWHAH (tyrosine 3-monooxygenase/tryptophan 5-monooxygenase activation protein eta)
- YWHAQ (tyrosine 3-monooxygenase/tryptophan 5-monooxygenase activation protein theta)
- YWHAZ (tyrosine 3-monooxygenase/tryptophan 5-monooxygenase activation protein zeta)
